GO term: efflux transmembrane transporter activity
Species: Schizosaccharomyces pombe
Database: Gene Ontology annotations
Description: Enables the transfer of a specific substance or related group of substances from the inside of the cell to the outside of the cell across a membrane.
Identifier: GO:0015562
Synonyms: efflux permease activity; efflux transporter activity
Parent terms: is a transmembrane transporter activity
Child terms with annotated genes: L-amino acid efflux transmembrane transporter activity (1); borate efflux transmembrane transporter activity (1)
Aspect: molecular function
Evidence codes: IBA biological aspect of ancestor

Genes annotated directly (1):
- spx2 (SPX/EXS domain-containing protein): enables, IBA

Further genes annotated to more specific terms (2):
- atg22 (vacuolar amino acid transmembrane transporter Atg22)
- bor1 (HC03 family inorganic anion exchanger)
